carotid artery disease
Saccharomyces cerevisiae S288C, Alliance of Genome Resources disease annotations

Pathological conditions involving the CAROTID ARTERIES, including the common, internal, and external carotid arteries. ATHEROSCLEROSIS and TRAUMA are relatively frequent causes of carotid artery pathology.

Identifier: DOID:3407
Synonyms: Carotid Arterial Disease; Carotid Arterial Diseases; carotid artery diseases; Carotid Artery Disorder; Carotid Artery Disorders; Carotid Atherosclerotic Disease
Parent terms: is a artery disease; is a cerebrovascular disease
Child terms with annotated genes: carotid stenosis (3); Moyamoya disease (2)
Evidence codes: IEA electronic annotation

Associated genes (11):
- RNA1 (GTPase-activating protein RNA1): marker via orthology, IEA based on Rangap1 (Rno)
- YLR001C (uncharacterized protein): marker via orthology, IEA based on Postn (Rno)
- HMS1 (Hms1p): implicated via orthology, IEA based on SREBF2 (Hsa)
- SOD2 (superoxide dismutase SOD2): implicated via orthology, IEA based on SOD2 (Hsa)
- MYO1 (myosin 1): marker via orthology, IEA based on Myh9 (Rno)
- STE4 (G protein subunit beta): implicated via orthology, IEA based on GNB3 (Hsa)
- SCP1 (Scp1p): marker via orthology, IEA based on Tagln (Rno)
- HSP60 (chaperone ATPase HSP60): marker via orthology, IEA based on HSPD1 (Hsa)
- TYE7 (Tye7p): implicated via orthology, IEA based on SREBF2 (Hsa)
- PTP1 (tyrosine protein phosphatase PTP1): marker via orthology, IEA based on Ptpn1 (Rno) | implicated via orthology, IEA based on Ptpn1 (Rno)
- KEX2 (kexin KEX2): marker via orthology, IEA based on Pcsk5 (Rno)

Further genes annotated to more specific terms (5):
ACT1, BNI4, FZO1, MET12, MET13
